Relations of Homo sapiens NMRK2 in curated interaction databases, through Pathway Commons

NMRK2 interacts with APP (BioGRID) [PMID 21832049]; CDKN1A (IntAct/HPRD) [PMID 16169070]; IGF2 (IntAct/BioGRID) [PMID 21900206]; ITGA7 (HPRD) [PMID 12941630]; ITGB1 (HPRD) [PMID 10613898, 12941630]; LRP12 (IntAct/HPRD) [PMID 12809483]; NEK2 (BioGRID) [PMID 29863498]; SAT1 (IntAct/BioGRID/HPRD) [PMID 16169070]; ST7 (BioGRID) [PMID 12809483].
NMRK2 is in a complex with ITGA7 (CORUM) [PMID 12941630]; ITGB1 (CORUM) [PMID 12941630].